smooth muscle relaxation of the bladder outlet
Rattus norvegicus, Gene Ontology annotations

A process in which the extent of smooth muscle contraction is reduced in the bladder outlet that contributes to the expulsion of urine from the body.

Identifier: GO:0060085
Synonyms: synaptic transmission involved in urination
Parent terms: is a relaxation of smooth muscle; is a negative regulation of smooth muscle contraction; part of micturition
Aspect: biological process
Evidence codes: ISO sequence orthology

Genes annotated directly (2):
- Bdkrb1 (bradykinin receptor B1): involved in, ISO
- Pgr (progesterone receptor): involved in, ISO
